Organism: Homo sapiens
Source: Rat Genome Database disease ontology annotations
Evidence codes: IAGP association of genotype and phenotype

Genes annotated directly (1):
- LCK (LCK proto-oncogene, Src family tyrosine kinase): IAGP from ClinVar; IAGP from OMIM; IAGP from ClinVar PMID:11904433; 5 more

Disease: immunodeficiency 22
A severe combined immunodeficiency characterized by severe combined immunodeficiency, selective CD4 lymphopenia, and lack of CD28 expression on CD8+ T cells that has material basis in homozygous or compound heterozygous mutation in the LCK gene on chromosome 1p35.2.
Identifier: DOID:0111937
Synonyms: IMD22; SCID due to LCK deficiency; SCID due to lymphocyte-specific protein tyrosine kinase deficiency; severe combined immunodeficiency due to LCK deficiency; severe combined immunodeficiency due to lymphocyte-specific protein tyrosine kinase deficiency
Parent terms: is a autosomal recessive disease; is a severe combined immunodeficiency
